# cbl mediated ligand-induced downregulation of egf receptors pathway

Organism: Homo sapiens
Source: Harmonizome dataset Biocarta Pathways
Set type: pathway
Association: protein-pathway associations from curated pathways
Measurement: association by literature curation

Genes (8):
EGFR, SH3KBP1, CBL, EGF, SRC, PRKCB, PRKCA, GRB2
